# Penicillin V potassium

Organism: Homo sapiens
Source: DSigDB
Evidence: text mining of abstracts

Genes named with it (1):
- KSR1 (kinase suppressor of ras 1): PMID 23190049, 24792795, 21689819, 20160052, 24447049, 23790854
